# ZNF281 (zinc finger protein 281)

Organism: Homo sapiens
Source: ChEA3 tissue library, circulatory
Content: genes co-expressed with the factor in samples of this tissue

Co-expressed genes (300):
TUT7 ZBTB1 TBC1D23 LCA5 GOPC ZNF841 ACBD3 CEP120 LMAN1 CLINT1 MAPK6 EFR3A SLC4A7 DSE ITGAV ZBTB6 CSNK1G3 HSPA13 PPP4R2 RPGRIP1L ZBTB11 SCAMP1 SOCS6 BBX ERBIN
ADAM10 FNDC3B PEX13 BTAF1 MAN1A2 ZNF654 LTN1 STXBP5 TOPORS AP4E1 STAM2 ANKIB1 LIG4 ATP11C XIAP ADAMTS6 ABCA1 CHM TMEM263 RGPD8 TRIM23 EDEM3 RBM7 TVP23B THOC2
ACSL3 TENT4B AFTPH SHOC2 ANKRD13C SLU7 PRPF39 HLTF SBNO1 EAF1 SIX4 PDGFC UBA6 CFAP97 EEA1 FBXO30 PPP1R12A OSBPL8 AC026348.1 TMF1 IFT80 ZNF148 SEL1L GFPT1 SKIC3
RASA2 LEMD3 RAB3GAP2 ZSCAN29 RAB23 USO1 TTC3 CCPG1 UGCG MIA3 RLF BCAT1 KIAA1586 SRGAP2C UEVLD TMED7 ZNF597 ARFGAP3 XPOT VPS41 SEC23A GPR180 TRMT11 CCNT1 SPAM1
CDC40 RASSF8 EIF2AK3 AZI2 CUL5 PRKD3 REST RLIM ZNF12 ARHGAP12 IFT74 MSANTD4 PRPF18 ZBTB41 IBTK DIS3 MBNL2 UFM1 OXR1 UBE2Q2 GOLGB1 PPFIA1 MORC3 PANX1 ZDBF2
UFL1 GORAB NR3C1 GXYLT2 ZNF616 RBM27 ZDHHC20 WDR47 PRKAA1 ACAP2 ANKRA2 SLC30A5 DCUN1D1 NCOA3 SLC41A2 USP47 TMX3 SOCS4 ZBED6 P4HA1 SLC39A10 CCDC186 ZBTB24 ZZZ3 BACH1
RYK CPD NIN CCDC6 BLTP3B IFRD1 VTI1A VPS4B METTL15 ATF2 FRS2 PNPLA8 APPBP2 DCAF17 ELMOD2 FAM199X DYNC2H1 SAR1A BBS7 WAPL LNPK FAP UGGT2 ZNF354C SERAC1
ESCO1 ZNF322 ZNF770 HEATR5A GOLIM4 TPR AGGF1 ZNF221 ERO1A ADAM12 FAM91A1 CNST TBK1 CWC22 UTP14C MSH3 RB1CC1 CDK14 MIER3 CYLD GLS SUCO FAM204A SERINC1 LYSMD3
RAB3GAP1 ZNF761 HIF1A COG6 ADAM9 RIC1 RUNX2 PRKCI VCPIP1 ZFP30 WDR44 ASCC3 ZRANB1 RBM41 MEX3C ARL14EP MIA2 ZNF644 ATF1 NKAPD1 SLC33A1 RPS6KC1 DYNLT3 EXOC8 NBN
USP9X MFN1 AC090094.1 ZBTB38 IMPACT STT3B GPC6 SAMTOR RNF217 DDX50 APC SCFD1 ZFX CD2AP MIB1 PRKAB2 APLF HSD11B1 TMEM87B TREM1 PPP4R3B SMC5 RBAK YOD1 PALS1
ZNF451 FAM76B ERCC6L2 ZNF614 ZNF639 MDM2 DLG1 FBXW7 SLC39A6 POLK SMAD5 PDK3 EPRS1 SCYL2 ITGB1P1 EVI5 SRFBP1 TM9SF3 KIF27 PPIL3 SLC11A2 TRIP11 SEC24A LACC1 PIGCP1
TRAF5 OPA1 PGM3 NEK1 PPIL4 FGF7 KDM5A BIRC2 PHF3 SNAPC3 RP11-432B6.3 ATP7A LZTFL1 SP3 FRMD6 DPP8 UBE3A CAB39 RP11-611O2.3 NEDD1 CEP295 CCDC93 PPP1R2 SGTB LIPN
